GO Molecular Function 2018
Organism: Caenorhabditis elegans
Source: WormEnrichr
Each entry lists genes annotated to a Gene Ontology molecular function.

## adenine nucleotide transmembrane transporter activity (GO:0000295)
Genes: nstp-1, pst-1, nstp-2, pst-2, ant-1.3, F17E5.2, F55A11.4

## actin monomer binding (GO:0003785)
Genes: pfn-1, tth-1, gsnl-1, pfn-2, pfn-3, twf-2

## oxalate transmembrane transporter activity (GO:0019531)
Genes: sulp-8, sulp-1, sulp-2, sulp-3, sulp-4, sulp-5, sulp-6, sulp-7

## ionotropic glutamate receptor binding (GO:0035255)
Genes: dlg-1, let-413, usp-46, F23C8.13, mics-1

## peptidase activator activity (GO:0016504)
Genes: psme-3, psme-4, T28B8.3, ced-4, sbt-1, rpn-13

## crossover junction endodeoxyribonuclease activity (GO:0008821)
Genes: eme-1, slx-1, him-18, gen-1, xpg-1, mus-81

## 5'-flap endonuclease activity (GO:0017108)
Genes: slx-1, him-18, gen-1, exo-1, crn-1, fan-1, xpg-1, dna-2

## hexosaminidase activity (GO:0015929)
Genes: oga-1, chhy-1, hex-2, hex-1, hex-4, hex-3, hex-5

## phospholipid scramblase activity (GO:0017128)
Genes: scrm-8, scrm-7, scrm-4, scrm-3, scrm-6, scrm-5, scrm-2, scrm-1

## GTP-Rho binding (GO:0017049)
Genes: ani-1, sec-3, ani-2, ani-3, rtkn-1

## protein-arginine N-methyltransferase activity (GO:0016274)
Genes: prmt-1, prmt-5, prmt-7, prmt-9, nuaf-7

## delayed rectifier potassium channel activity (GO:0005251)
Genes: shw-1, shw-3, egl-36, kqt-1, kqt-2, kqt-3, shk-1

## histone demethylase activity (H3-K27 specific) (GO:0071558)
Genes: utx-1, jmjd-3.3, jmjd-3.2, jmjd-3.1, jmjd-1.2

## sulfurtransferase activity (GO:0016783)
Genes: nmrk-1, moc-6, moc-3, tut-2, tut-1

## 5'-3' DNA helicase activity (GO:0043139)
Genes: xpd-1, Y116F11A.1, C11G6.2, twnk-1, pif-1, dna-2

## sugar transmembrane transporter activity (GO:0051119)
Genes: swt-6, swt-7, swt-2, swt-3, swt-4, swt-5, swt-1

## oxidoreductase activity, acting on paired donors, with incorporation or reduction of molecular oxygen, 2-oxoglutarate as one donor, and incorporation of one atom each of oxygen into both donors (GO:0016706)
Genes: C35D10.12, psr-1, jmjd-2, C17G10.1, alkb-8, ZK550.6, jmjc-1

## neuropeptide binding (GO:0042923)
Genes: npr-18, npr-17, npr-28, npr-16, npr-26, F36D4.4, ckr-2, npr-24

## thiol oxidase activity (GO:0016972)
Genes: F35G2.1, F47B7.2, ZK973.11, F56C11.3, T10H10.2

## galactosylgalactosylxylosylprotein 3-beta-glucuronosyltransferase activity (GO:0015018)
Genes: glct-3, glct-2, glct-1, sqv-8, glct-6, glct-5, glct-4

## ferrous iron binding (GO:0008198)
Genes: ftn-1, iscu-1, alkb-1, ftn-2, F02E9.7, frh-1

## transcription factor activity, RNA polymerase II core promoter sequence-specific binding involved in preinitiation complex assembly (GO:0001075)
Genes: dro-1, taf-9, dac-1, drap-1, taf-1, taf-2, taf-4

## ubiquinol-cytochrome-c reductase activity (GO:0008121)
Genes: R07E4.3, isp-1, T27E9.2, ucr-11, T02H6.11, C14B9.10, F45H10.2

## ligand-dependent nuclear receptor transcription coactivator activity (GO:0030374)
Genes: unc-55, nhr-85, nhr-48, sex-1, nhr-8, daf-12

## RNA polymerase II transcription factor activity, sequence-specific transcription regulatory region DNA binding (GO:0001133)
Genes: unc-55, nhr-85, nhr-48, sex-1, nhr-8, daf-12

## tropomyosin binding (GO:0005523)
Genes: tnt-4, tnt-2, tnt-3, tmd-2, mup-2, unc-94

## cytokine activity (GO:0005125)
Genes: unc-129, tig-3, tig-2, daf-7, dbl-1

## acyl-CoA oxidase activity (GO:0003997)
Genes: acox-1.5, acox-1.4, acox-1.6, acox-1.1, acox-1.3, acox-1.2, acox-3

## serine-type carboxypeptidase activity (GO:0004185)
Genes: Y32F6A.5, ctsa-1.2, ctsa-3.1, ctsa-1.1, ctsa-4.1, ctsa-2, Y16B4A.2, ctsa-3.2

## NADH dehydrogenase activity (GO:0003954)
Genes: oxy-4, nduf-9, ndus-8, nuo-5, nduf-7

## 3-hydroxyacyl-CoA dehydrogenase activity (GO:0003857)
Genes: ech-1.2, ech-1.1, hadb-1, ech-9, ech-8

## enoyl-CoA hydratase activity (GO:0004300)
Genes: ech-1.2, ech-1.1, hadb-1, C32E8.9, ech-5, ech-7, ech-6

## sodium-independent organic anion transmembrane transporter activity (GO:0015347)
Genes: Y32F6B.1, Y70G10A.3, K02G10.5, F47E1.4, F21G4.1, F53B1.8, F47E1.2

## dolichyl-diphosphooligosaccharide-protein glycotransferase activity (GO:0004579)
Genes: ostb-1, ostd-1, stt-3, ZK686.3, ribo-1

## 5'-3' exodeoxyribonuclease activity (GO:0035312)
Genes: pot-2, mrt-1, gen-1, exo-1, crn-1, xpg-1

## small ribosomal subunit rRNA binding (GO:0070181)
Genes: mrps-11, mrps-6, C34E10.10, rps-14, rps-13

## adrenergic receptor activity (GO:0004935)
Genes: ser-2, ser-5, tyra-2, C24A8.6, dop-3

## proton-transporting ATP synthase activity, rotational mechanism (GO:0046933)
Genes: asg-1, asg-2, asb-2, atp-5, F58F12.1, asb-1, Y82E9BR.3

## rRNA methyltransferase activity (GO:0008649)
Genes: C27F2.4, H06I04.3, emg-1, fib-1, C06E1.9

## proteasome-activating ATPase activity (GO:0036402)
Genes: rpt-3, rpt-2, rpt-1, rpt-6, C10G11.8, rpt-5, rpt-4, F56F11.4

